# mls-2 (Homeobox protein mls-2)

Organism: Caenorhabditis elegans
Source: TFLink, small- and large-scale evidence

Targets (6):
- gcy-33 (Soluble guanylate cyclase gcy-33;guanylate cyclase)
- idhg-1 (Isocitrate dehydrogenase)
- mlcd-1 (Malonyl-CoA decarboxylase, mitochondrial)
- mrps-28 (Mitochondrial Ribosomal Protein, Small)
- rpl-3 (Large ribosomal subunit protein uL3)
- spcs-3 (Signal peptidase complex subunit 3)
